# voltage-gated calcium channel activity involved in cardiac muscle cell action potential

Organism: Rattus norvegicus
Source: Gene Ontology annotations
Aspect: molecular function
Evidence codes: IC inferred by curator; IEA electronic annotation; ISO sequence orthology; ISS sequence or structural similarity

Enables the transmembrane transfer of a calcium ion by a voltage-gated channel across the plasma membrane of a cardiac muscle cell that contributes to the depolarization phase of an action potential. A voltage-gated channel is a channel whose open state is dependent on the voltage across the membrane in which it is embedded.

Genes annotated directly (3):
- Cacna1c (calcium voltage-gated channel subunit alpha1 C): contributes to, ISS (occurs in cardiac atrium); ISO | enables, ISS; ISO
- Cacnb2 (calcium voltage-gated channel auxiliary subunit beta 2): contributes to, ISS (occurs in cardiac atrium); ISO
- Cacna1d (calcium voltage-gated channel subunit alpha1 D): enables, IC PMID:21859974; IEA

Further genes annotated to more specific terms (2):
- Cacna1g (calcium voltage-gated channel subunit alpha1 G)
- Cacna2d1 (calcium voltage-gated channel auxiliary subunit alpha2delta 1)

Identifier: GO:0086007
Parent terms: is a voltage-gated calcium channel activity
Child terms with annotated genes: voltage-gated calcium channel activity involved in AV node cell action potential (3); voltage-gated calcium channel activity involved in bundle of His cell action potential (1); voltage-gated calcium channel activity involved SA node cell action potential (2)
